alpha-ketoglutarate transmembrane transporter activity
Schizosaccharomyces pombe, Gene Ontology annotations

Enables the transfer of alpha-ketoglutarate from one side of a membrane to the other. Alpha-ketoglutarate (or oxoglutarate) is a compound with important roles in carbohydrate and amino acid metabolism, especially in transamination reactions and as a component of the TCA cycle.

Identifier: GO:0015139
Synonyms: 2-oxoglutarate transporter activity
Parent terms: is a dicarboxylic acid transmembrane transporter activity
Child terms with annotated genes: citrate:2-oxoglutarate antiporter activity (1)
Aspect: molecular function
Evidence codes: IMP mutant phenotype; ISS sequence or structural similarity

Genes annotated directly (2):
- yhm2 (tricarboxylic acid transporter): enables, IMP (part of mitochondrial alpha-ketoglutarate transmembrane transport) PMID:39502420
- odc1 (2-oxoadipate/2-oxoglutarate transporter): enables, ISS
